GO term: de novo centriole assembly involved in multi-ciliated epithelial cell differentiation
Species: Xenopus laevis
Database: Gene Ontology annotations
Description: Centriole assembly in which a centriole arises de novo by a process involving an electron-dense structure known as a deuterosome, rather than by duplication of an existing centriole, and occurring as part of multi-ciliated epithelial cell differentiation.
Identifier: GO:0098535
Synonyms: de novo centriole assembly via deuterosome
Parent terms: is a de novo centriole assembly; part of multi-ciliated epithelial cell differentiation
Aspect: biological process
Evidence codes: IDA direct assay; ISS sequence or structural similarity

Genes annotated directly (3):
- ccdc78.S (coiled-coil domain containing 78 S homeolog): acts upstream of or within, IDA PMID:24075808
- cep152.L (centrosomal protein 152kDa L homeolog): acts upstream of or within, IDA PMID:24075808
- plk4.L (polo like kinase 4 L homeolog): acts upstream of or within, ISS
